GO0005086 arf guanyl nucleotide exchange factor activity
Mus musculus, miEAA, miRWalk GO mature

microRNAs (12):
- mmu-miR-136-5p
- mmu-miR-324-3p
- mmu-miR-301b-3p
- mmu-miR-17-5p
- mmu-miR-190a-5p
- mmu-miR-297a-5p
- mmu-miR-9-5p
- mmu-miR-223-3p
- mmu-miR-340-5p
- mmu-let-7b-5p
- mmu-miR-541-5p
- mmu-miR-19b-3p
